Organism: Homo sapiens
Source: Rat Genome Database disease ontology annotations
Evidence codes: EXP inferred from experiment; IAGP association of genotype and phenotype

Genes annotated directly (1):
- ADAMTSL4 (ADAMTS like 4): EXP from CTD; IAGP from OMIM; IAGP from ClinVar PMID:20564469; 3 more

Disease: ectopia lentis with ectopia of pupil
An eye disease characterized by displacement of the lenses and the pupils in association with other ocular anomalies that has material basis in homozygous or compound heterozygous mutation mutation in the ADAMTSL4 gene on chromosome 1q21.2.
Identifier: DOID:0111648
Synonyms: ectopia lentis et pupillae
Parent terms: is a autosomal recessive disease; is a pupil disease; is a Ectopia Lentis
